Head and Neck Neoplasms
Homo sapiens, Harmonizome dataset CTD Gene-Disease Associations

Soft tissue tumors or cancer arising from the mucosal surfaces of the LIP; oral cavity; PHARYNX; LARYNX; and cervical esophagus. Other sites included are the NOSE and PARANASAL SINUSES; SALIVARY GLANDS; THYROID GLAND and PARATHYROID GLANDS; and MELANOMA and non-melanoma skin cancers of the head and neck. (from Holland et al., Cancer Medicine, 4th ed, p1651) (Experimental Factor Ontology, EFO_0004284)

Link: http://ctdbase.org/detail.go?type=disease&acc=MESH:D006258
Set type: disease
Association: gene-disease associations by manual literature curation
Measurement: association by literature curation

Genes (494):
MAPK1, MAL, BCL2L1, XRCC3, CEBPA, TYMS, TGFA, BCL2, GRP, MAPK3, GPX1, VEGFA, EGFR, CSF3, DPYD, AREG, STAT6, RAD51, PRAME, APOBEC3B, UROD, FAT1, RARB, CDKN1A, BAX,
H2AX, TP53, BIRC2, BIRC5, CASP3, NFKBIA, MYC, CDKN1B, RB1, E2F1, ABCC1, CDK1, TERT, CCNB1, ABCC2, PARP1, MMP1, RELA, PCNA, FASLG, FAS, XIAP, MDM2, IL6, DDIT3,
GADD45A, CXCL8, EPO, SOD2, CDK2, SERPINB2, CYCS, MKI67, CASP8, NFKB1, F3, CASP9, ERBB2, TYMP, JUN, CCND1, MAPK8, BIRC3, AKT1, MAP2K1, CCN2, EGR1, STAT3, TNFRSF10A, BRCA1,
PTGS2, MPO, MCL1, ABCB1, XRCC5, ATM, ABCG2, PMAIP1, CD44, HSPB1, MMP3, COL1A2, TNFRSF10B, MMP9, PRKCD, BID, KPNA2, COL1A1, PLAU, MAD2L1, TCF7L2, TFAP2A, TGFB1, MAPK14, CAT,
THBS1, BBC3, SCD, TP53I3, BCL2L11, CFLAR, IL10, TOP2A, G6PD, TNF, BAK1, HRAS, DIABLO, CASP7, NOS3, MMP2, ERCC1, BTG2, MGMT, S100P, TNFSF10, TFPI2, IGF1R, CCNE1, EGF,
CCNA2, BMP4, VCAN, IL1B, ATF3, SERPINE1, PPARD, CCL2, PRC1, CSE1L, PKP2, EPCAM, RARA, CDKN2A, XRCC1, GDF15, GSK3B, BAD, CTNNB1, SKP2, MOK, TLR4, BCL2A1, DKK1, RRM2,
DNMT1, VIM, FGF2, COL4A2, TRIM2, CEBPB, TP73, FANCD2, SGK1, RRM2B, NR3C1, HMOX1, CXCR4, UNG, NQO1, CCNG2, CCND2, CDK4, CTSB, CHEK1, TRAF2, BECN1, VCAM1, CAV1, FOXO1,
FOS, CD14, CDC6, SNAI2, UBE2C, MSMO1, RPS6KB1, CP, DUSP10, PTTG1, CASP1, KDM4B, F2, RFC3, CASP12, FN1, SRI, IGFBP5, GADD45G, ICAM1, EDN1, S100A9, SPARC, MAGEA6, ITGAV,
PTX3, MCM7, CD40LG, BNIP3, NGF, CASP6, HSPA8, S100A8, TIMP3, MSH6, IFNG, IL18, ID3, PRKDC, ABLIM1, ABCC3, CCNG1, BCL2L12, S100A10, SMAD7, NME1, KEAP1, LMNB1, MAP2K2, L1CAM,
STC2, NANOG, ITGAM, AKT2, MME, CCNB2, CCND3, ERBB3, ITGAL, IL17RB, EP300, CDC25A, CYP3A4, IL1RN, CHEK2, EDNRB, FAM171A1, KIT, CKS2, HSPA5, NUSAP1, E2F3, FANCI, BUB1, CDKN2C,
ALOX12, CXCL10, BUB1B, AGR2, DDB2, SP1, SRGN, ID2, PLK1, CDKN3, MAPK9, RAD51C, BLM, SLCO2A1, GCLC, OSBPL10, S100A4, HIF1A, RAMP1, HDAC1, GSTP1, GSN, TPD52L1, TMSB4X, G0S2,
TNFRSF1B, AIFM1, IL1A, IL12B, MELK, NR1H3, IL2, BTG3, AURKA, UGT1A1, HSPE1, MBP, KIFAP3, IGF1, HMGB1, RAF1, NCOA3, SLC16A1, IGFBP3, KLK3, FKBP5, BUB3, LPAR1, CTSL, PSAP,
DHFR, TNFRSF1A, SRC, KLF6, NAIP, CXCL14, PRNP, CYP19A1, CYP1A2, MYBL2, KLK6, CDCA8, BIRC7, CASP2, PDGFRB, PPARG, LIG1, BORA, PDGFB, JUNB, FHL1, FHL2, TNFSF11, PTEN, CDC25C,
ITGB1, PNMA2, APAF1, GPX2, CDC20, POU5F1, AKAP12, CYP1A1, XDH, PTK2, CLU, DUSP3, LHX2, TRIM28, DRAM1, SLC31A1, SLC29A1, NDUFS8, PIR, KIF23, KLF2, GADD45B, TGM2, FBN1, SELL,
FUCA1, ID1, SESN1, ALDH1A1, ANGPTL4, VWF, IRS1, CCN1, HMMR, NEDD9, ODC1, ADAM10, TJP3, H2BC5, ADAM19, TXNIP, BMI1, IFI6, ASS1, INSIG1, PECAM1, PAX8, CDH1, HSPA1B, PLA2G2A,
FYN, SOD1, EIF4EBP1, XAF1, POR, CD9, ABCC5, IGFBP4, TMPO, DNMT3B, FKBP1B, PRKCI, ABL1, CRYAB, ACTA2, IKBKB, PPP1R1B, KCNA5, PTGS1, THBD, TFF1, XBP1, NR1I2, IL12A, PLAUR,
BSCL2, RRAS, SAT1, MYLK, SERPINH1, RBP1, PSIP1, SNX10, DKK3, NKX3-1, PMP22, ERN1, MCM4, CDC42, CSF1, VAV3, ESR1, CD38, MAP2K6, SLC7A5, PTGES, PERP, FZD1, FANCG, STK17B,
APOBEC3C, NFE2L2, NKAIN1, SP3, LGALS8, CD4, CSF2, TMT1A, KIF20A, AKR1C3, DDIT4L, PSMC3IP, ATP1A1, DBF4, NOS2, BDNF, DCT, PBX1, GAD1, HES1, HMGB2, KLF4, KAT2B, RFC5, ALB,
INS, TSC22D3, PLIN2, ARL6IP5, CHI3L1, FSTL1, CHAF1A, HDGFL3, PALLD, CTNNA1, NBN, RAD23B, RBM34, ITPR1, MAGEA12, ALOX5, NAMPT, NRP1, MCM2, LMNA, MCM6, IL4, HDAC2, GFRA1, PHYH,
EPOR, RFC4, CXCL1, INHBA, KIF15, CD24, RPS6KA1, SLC2A3, SPATA18, GRHL3, CXCL2, CASP4, CCNE2, TK1, TAGLN, ATG5, SOX17, CTSH, IGFBP7
